Organism: Macaca mulatta
Source: Gene Ontology annotations
Aspect: molecular function
Evidence codes: IBA biological aspect of ancestor

Genes annotated directly (1):
- STXBP2 (syntaxin binding protein 2): enables, IBA

GO term: syntaxin-3 binding
Binding to a syntaxin-3 SNAP receptor.
Identifier: GO:0030348
Parent terms: is a syntaxin binding
